XRCC5 (X-ray repair cross complementing 5) (part 1 of 8)
Homo sapiens, GTRD 20.06

Method: at least one ChIP-seq meta-cluster of the factor in the promoter, -1000 to +100 bp from the transcription start site

Bound genes (20672):
A1BG, A1BG-AS1, A1CF, A2M, A2ML1, AA06, AAAS, AACS, AADACL3, AADACL4, AADAT, AAGAB, AAK1, AAMDC, AAMP, AANAT, AAR2, AARS1, AARS2, AARSD1, AASDH, AASDHPPT, AATBC, AATF, ABALON,
ABAT, ABCA1, ABCA10, ABCA11P, ABCA15P, ABCA17P, ABCA2, ABCA3, ABCA4, ABCA5, ABCA7, ABCA8, ABCB1, ABCB10, ABCB4, ABCB6, ABCB8, ABCB9, ABCC1, ABCC10, ABCC11, ABCC12, ABCC13, ABCC2, ABCC3,
ABCC4, ABCC5, ABCC5-AS1, ABCC6P2, ABCD1, ABCD2, ABCD3, ABCD4, ABCE1, ABCF1, ABCF2, ABCF3, ABCG2, ABCG4, ABCG5, ABCG8, ABHD1, ABHD11, ABHD12, ABHD13, ABHD14A, ABHD14A-ACY1, ABHD14B, ABHD15, ABHD16A,
ABHD17A, ABHD17B, ABHD17C, ABHD18, ABHD2, ABHD3, ABHD4, ABHD5, ABHD6, ABHD8, ABI1, ABI2, ABI3, ABI3BP, ABITRAM, ABL1, ABL2, ABLIM1, ABLIM2, ABLIM3, ABO, ABR, ABRACL, ABRAXAS1, ABRAXAS2,
ABT1, ABTB1, ABTB2, ABTB3, AC000035.1, AC000067.1, AC000068.2, AC000068.3, AC001226.1, AC002310.2, AC002310.4, AC002456.1, AC002470.1, AC002472.1, AC002511.1, AC002551.1, AC003043.1, AC003102.1, AC003982.1, AC003988.1, AC003991.1, AC004023.1, AC004069.1, AC004156.1, AC004217.1,
AC004233.1, AC004233.2, AC004233.3, AC004257.1, AC004466.2, AC004471.1, AC004494.1, AC004522.3, AC004551.1, AC004584.1, AC004597.1, AC004637.1, AC004771.3, AC004771.4, AC004803.1, AC004825.2, AC004832.4, AC004832.5, AC004837.2, AC004839.2, AC004854.2, AC004895.1, AC004908.2, AC005005.3, AC005013.1,
AC005034.5, AC005041.3, AC005086.2, AC005154.4, AC005180.1, AC005224.1, AC005225.2, AC005229.4, AC005256.1, AC005277.1, AC005280.1, AC005288.1, AC005324.5, AC005332.1, AC005332.4, AC005339.1, AC005342.1, AC005342.2, AC005355.1, AC005379.1, AC005381.1, AC005394.1, AC005486.1, AC005519.1, AC005523.1,
AC005580.1, AC005586.2, AC005609.5, AC005614.1, AC005618.1, AC005625.1, AC005632.5, AC005696.1, AC005696.2, AC005736.2, AC005740.4, AC005746.1, AC005746.2, AC005746.3, AC005759.1, AC005774.2, AC005779.2, AC005785.1, AC005786.2, AC005789.1, AC005828.3, AC005828.4, AC005837.4, AC005856.1, AC005920.1,
AC005920.3, AC005921.2, AC005944.1, AC005962.1, AC005972.1, AC005972.3, AC006076.1, AC006116.6, AC006116.9, AC006157.1, AC006213.2, AC006238.1, AC006299.1, AC006357.1, AC006372.2, AC006435.3, AC006441.4, AC006449.2, AC006449.6, AC006483.2, AC006504.7, AC006511.4, AC006547.2, AC006547.3, AC006566.1,
AC006960.3, AC006974.2, AC007001.1, AC007114.2, AC007223.1, AC007250.1, AC007375.3, AC007383.3, AC007405.3, AC007566.1, AC007601.2, AC007608.2, AC007637.1, AC007638.1, AC007639.1, AC007655.1, AC007656.2, AC007663.3, AC007663.4, AC007731.3, AC007834.1, AC007881.3, AC007938.3, AC007950.2, AC007991.3,
AC007996.1, AC007998.4, AC008060.2, AC008060.4, AC008063.2, AC008115.1, AC008154.1, AC008269.2, AC008280.3, AC008395.1, AC008403.3, AC008406.3, AC008434.1, AC008438.2, AC008440.3, AC008443.3, AC008443.4, AC008522.1, AC008572.1, AC008592.2, AC008608.2, AC008622.2, AC008641.1, AC008667.3, AC008667.4,
AC008686.1, AC008734.2, AC008735.1, AC008735.2, AC008738.1, AC008738.2, AC008738.5, AC008738.6, AC008750.4, AC008750.5, AC008753.2, AC008760.2, AC008763.1, AC008764.6, AC008875.1, AC008878.3, AC008897.2, AC009041.4, AC009053.2, AC009061.1, AC009065.1, AC009065.7, AC009087.1, AC009088.2, AC009093.2,
AC009093.4, AC009097.1, AC009097.4, AC009107.1, AC009118.2, AC009126.1, AC009127.1, AC009133.2, AC009133.4, AC009148.1, AC009163.6, AC009163.7, AC009166.1, AC009269.5, AC009292.2, AC009309.1, AC009403.2, AC009407.1, AC009505.1, AC009509.2, AC009511.2, AC009560.1, AC009570.1, AC009720.1, AC009779.5,
AC009812.1, AC009831.1, AC009961.1, AC010132.4, AC010163.1, AC010198.1, AC010205.1, AC010267.1, AC010271.2, AC010319.3, AC010319.5, AC010320.1, AC010325.2, AC010327.5, AC010333.3, AC010335.1, AC010336.1, AC010336.2, AC010336.3, AC010401.1, AC010487.3, AC010504.1, AC010528.1, AC010536.2, AC010542.4,
AC010547.2, AC010654.1, AC010719.1, AC010735.2, AC010761.2, AC010761.4, AC010761.5, AC010761.6, AC010894.3, AC010907.2, AC010913.1, AC010969.2, AC010973.2, AC010976.1, AC010980.1, AC010997.2, AC010997.3, AC010997.5, AC011005.4, AC011131.1, AC011374.1, AC011374.2, AC011389.2, AC011445.2, AC011450.1,
AC011466.1, AC011468.5, AC011481.1, AC011495.3, AC011500.3, AC011509.1, AC011511.3, AC011586.1, AC011731.1, AC011773.1, AC011815.1, AC011912.1, AC012065.3, AC012073.1, AC012184.1, AC012306.2, AC012313.7, AC012313.9, AC012358.3, AC012366.1, AC012368.1, AC012409.1, AC012442.2, AC012456.2, AC012485.1,
AC012485.2, AC012501.2, AC012506.2, AC012507.3, AC012508.2, AC012615.1, AC012615.4, AC012615.5, AC012640.3, AC012676.3, AC013356.2, AC013356.3, AC013394.1, AC013403.2, AC013451.2, AC013480.1, AC013546.1, AC013549.3, AC013565.3, AC013726.1, AC013731.1, AC013762.1, AC015574.1, AC015631.1, AC015660.2,
AC015688.6, AC015727.1, AC015795.1, AC015802.1, AC015802.3, AC015802.4, AC015802.5, AC015813.1, AC015813.4, AC015819.2, AC015845.2, AC015849.2, AC015871.4, AC015912.3, AC015936.2, AC015967.1, AC016027.1, AC016027.2, AC016257.1, AC016383.1, AC016394.2, AC016405.2, AC016586.1, AC016588.1, AC016700.3,
AC016722.3, AC016738.1, AC016773.1, AC016831.1, AC016876.3, AC017002.1, AC017083.1, AC017100.1, AC017104.1, AC017104.3, AC018521.2, AC018521.4, AC018521.6, AC018552.2, AC018553.2, AC018558.2, AC018645.3, AC018648.1, AC018653.1, AC018653.3, AC018695.6, AC018761.2, AC018761.3, AC018766.1, AC018878.1,
AC018926.2, AC019131.1, AC019254.1, AC019254.2, AC020558.1, AC020656.1, AC020656.2, AC020659.2, AC020765.2, AC020891.2, AC020900.1, AC020908.2, AC020910.5, AC020922.4, AC020978.5, AC021016.3, AC021087.4, AC021188.1, AC021242.3, AC021422.1, AC021549.1, AC021785.1, AC022007.1, AC022034.4, AC022098.2,
AC022098.4, AC022146.2, AC022154.1, AC022164.1, AC022167.2, AC022182.1, AC022201.2, AC022364.1, AC022400.4, AC022509.3, AC022509.4, AC022613.2, AC022706.1, AC022784.3, AC022929.2, AC023034.1, AC023043.4, AC023128.1, AC023300.1, AC023310.4, AC023347.1, AC023389.1, AC023509.3, AC024084.1, AC024267.6,
AC024337.2, AC024361.3, AC024451.4, AC024575.1, AC024603.1, AC024651.2, AC024909.1, AC025048.1, AC025165.4, AC025165.5, AC025171.4, AC025178.1, AC025257.1, AC025259.1, AC025262.1, AC025271.4, AC025283.2, AC025284.1, AC025287.2, AC025437.4, AC025442.1, AC025766.1, AC026124.2, AC026191.1, AC026202.2,
AC026202.3, AC026401.1, AC026458.2, AC026461.3, AC026470.3, AC026471.1, AC026471.4, AC026691.1, AC026726.1, AC026740.1, AC026770.1, AC026780.2, AC026803.2, AC027018.1, AC027031.2, AC027088.1, AC027290.1, AC027307.1, AC027307.3, AC027343.1, AC027601.3, AC027644.3, AC027682.4, AC027682.6, AC027688.2,
AC027796.1, AC027801.1, AC027801.4, AC027808.2, AC034102.3, AC034102.6, AC034198.2, AC034206.1, AC034232.2, AC034236.3, AC040914.1, AC044839.2, AC044849.1, AC048341.2, AC051619.4, AC051619.6, AC051619.7, AC051619.8, AC051649.1, AC053503.5, AC055716.3, AC055717.2, AC061975.1, AC063976.1, AC064801.1,
AC064807.3, AC064836.3, AC064852.1, AC067750.1, AC067751.1, AC067817.1, AC067930.1, AC067930.3, AC068025.1, AC068205.1, AC068205.2, AC068385.1, AC068389.2, AC068418.1, AC068473.5, AC068580.1, AC068594.1, AC068675.1, AC068724.1, AC068790.6, AC068831.6, AC068987.2, AC069148.1, AC069185.1, AC069213.1,
AC069234.4, AC069234.5, AC073046.1, AC073050.1, AC073263.2, AC073283.2, AC073314.1, AC073343.2, AC073389.1, AC073508.3, AC073517.1, AC073626.1, AC073655.1, AC073657.1, AC073842.1, AC073842.2, AC073896.4, AC073957.1, AC074032.1, AC074044.1, AC074050.2, AC074050.3, AC074099.1, AC074212.1, AC074286.1,
AC074327.1, AC074389.3, AC078802.1, AC078828.1, AC078846.1, AC078850.2, AC078852.2, AC078880.1, AC078929.1, AC079248.1, AC079305.1, AC079305.3, AC079313.2, AC079336.1, AC079384.1, AC079610.1, AC079760.1, AC079779.1, AC079790.1, AC079801.1, AC079942.1, AC079949.1, AC079949.2, AC080013.5, AC080188.1,
AC082651.4, AC083801.2, AC083806.3, AC083843.2, AC083880.1, AC083900.1, AC084018.1, AC084018.2, AC084082.1, AC084125.1, AC084398.2, AC084809.1, AC084824.4, AC084864.1, AC084871.1, AC087164.1, AC087190.1, AC087190.2, AC087222.1, AC087239.1, AC087257.1, AC087276.2, AC087280.2, AC087289.2, AC087388.1,
AC087392.5, AC087393.2, AC087500.2, AC087521.1, AC087521.3, AC087623.2, AC087752.3, AC087854.1, AC090115.1, AC090286.1, AC090360.1, AC090409.1, AC090457.1, AC090527.3, AC090587.2, AC090589.2, AC090607.5, AC090630.1, AC090791.1, AC090826.2, AC090844.2, AC090912.1, AC090922.1, AC090970.2, AC091045.1,
AC091053.2, AC091062.1, AC091133.3, AC091153.4, AC091167.5, AC091212.1, AC091271.1, AC091564.2, AC091564.6, AC091588.2, AC091736.1, AC091769.2, AC091917.1, AC091965.1, AC092067.1, AC092068.1, AC092117.1, AC092119.2, AC092119.3, AC092120.1, AC092139.1, AC092140.1, AC092143.2, AC092155.1, AC092171.4,
AC092295.1, AC092431.1, AC092468.1, AC092675.2, AC092687.1, AC092718.5, AC092720.1, AC092807.1, AC092807.3, AC092811.1, AC092941.2, AC092944.1, AC093152.1, AC093248.1, AC093249.2, AC093277.1, AC093382.1, AC093424.1, AC093459.1, AC093484.2, AC093503.1, AC093503.2, AC093510.2, AC093512.1, AC093523.1,
AC093591.2, AC093620.1, AC093627.3, AC093702.1, AC093726.1, AC093732.1, AC093752.2, AC093821.1, AC093904.1, AC093911.1, AC093916.1, AC095057.2, AC095057.3, AC096536.2, AC096649.1, AC096920.1, AC097173.2, AC097358.2, AC097372.1, AC097381.3, AC097532.2, AC097641.2, AC098614.1, AC098828.2, AC098850.2,
AC098934.4, AC099343.2, AC099344.2, AC099508.1, AC099524.1, AC099541.1, AC099786.3, AC099811.5, AC100778.1, AC100778.3, AC100791.1, AC100791.2, AC100793.2, AC100810.3, AC100830.2, AC100835.1, AC100871.2, AC103563.2, AC103564.1, AC103702.1, AC103724.3, AC103740.2, AC103808.3, AC103843.1, AC103876.1,
AC103925.1, AC103952.1, AC104123.1, AC104135.1, AC104187.1, AC104389.2, AC104411.1, AC104472.1, AC104506.1, AC104521.1, AC104532.2, AC104534.1, AC104564.2, AC104564.3, AC104564.4, AC104653.2, AC104662.2, AC104695.4, AC104985.1, AC104985.2, AC105020.6, AC105137.2, AC105206.1, AC105275.2, AC105398.1,
AC105429.1, AC105935.1, AC105935.2, AC106028.2, AC106028.4, AC106028.5, AC106037.3, AC106739.1, AC106785.2, AC106799.1, AC106874.1, AC106875.2, AC106886.3, AC107021.1, AC107294.1, AC107294.3, AC107375.1, AC107884.2, AC108134.2, AC108134.3, AC108136.1, AC108449.3, AC108472.1, AC108488.1, AC108693.2,
AC108868.2, AC109322.1, AC109597.2, AC110285.2, AC110285.5, AC110285.6, AC110769.1, AC110769.2, AC111149.2, AC111182.1, AC112219.2, AC112220.2, AC112907.3, AC113189.1, AC113355.1, AC114271.1, AC114401.1, AC114488.3, AC114489.1, AC114501.3, AC114730.1, AC114803.1, AC114956.1, AC114956.3, AC115099.1,
AC115102.1, AC115619.1, AC116021.1, AC116025.2, AC116036.2, AC116351.2, AC116667.1, AC117383.1, AC117386.2, AC117394.2, AC117465.1, AC117500.3, AC118344.1, AC118553.1, AC118658.1, AC118754.2, AC118755.2, AC119427.1, AC119677.1, AC120024.1, AC120114.2, AC120498.9, AC121338.2, AC121757.1, AC121761.2,
AC122688.2, AC123595.2, AC124067.4, AC124276.1, AC124861.1, AC124944.1, AC125494.1, AC125603.1, AC125611.3, AC125613.1, AC126175.2, AC126177.3, AC126696.1, AC126763.1, AC126773.6, AC127002.2, AC127024.2, AC127496.5, AC127521.1, AC128709.1, AC129492.2, AC130343.2, AC130650.1, AC131212.1, AC131391.1,
AC131934.1, AC132872.1, AC132872.2, AC132872.3, AC133550.3, AC133552.5, AC133919.1, AC133919.2, AC134043.2, AC134312.6, AC134349.1, AC134682.1, AC134772.1, AC134775.1, AC135048.2, AC135048.3, AC135050.1, AC135050.4, AC135050.5, AC135178.4, AC136475.5, AC136475.7, AC136475.8, AC136618.1, AC136624.1,
AC137579.2, AC137590.2, AC137630.3, AC137834.2, AC138028.3, AC138512.1, AC138811.1, AC138932.5, AC139149.1, AC139493.2, AC139530.1, AC142472.1, AC144836.1, AC145124.1, AC145207.2, AC145207.7, AC145285.2, AC145285.3, AC145285.6, AC145423.2, AC147067.1, AC211476.2, AC231533.1, AC233992.1, AC233992.3,
AC242426.2, AC242426.3, AC242988.1, AC243547.2, AC243571.2, AC243585.2, AC243829.1, AC243967.3, AC244090.3, AC244250.1, AC244453.2, AC244517.11, AC245014.1, AC245052.1, AC245140.2, AC245452.5, AC245519.1, AC245884.8, AC254629.1, AC254633.1, ACAA1, ACAA2, ACACA, ACACB, ACAD10,
ACAD11, ACAD8, ACAD9, ACADL, ACADM, ACADS, ACADSB, ACADVL, ACAP1, ACAP2, ACAP3, ACAT1, ACAT2, ACBD3, ACBD4, ACBD5, ACBD7, ACCS, ACD, ACE, ACER2, ACER3, ACHE, ACIN1, ACKR1,
ACKR2, ACLY, ACO1, ACO2, ACOT1, ACOT11, ACOT12, ACOT13, ACOT2, ACOT6, ACOT7, ACOT8, ACOT9, ACOX1, ACOX2, ACOX3, ACOXL, ACOXL-AS1, ACP1, ACP2, ACP3, ACP5, ACP6, ACRBP, ACSBG1,
ACSF2, ACSF3, ACSL1, ACSL3, ACSL4, ACSL5, ACSL6, ACSL6-AS1, ACSM1, ACSM2A, ACSM2B, ACSM3, ACSM5, ACSS1, ACSS2, ACSS3, ACTA2, ACTB, ACTG1, ACTG1P25, ACTL6A, ACTL6B, ACTL8, ACTMAP, ACTN1,
ACTN1-DT, ACTN2, ACTN3, ACTN4, ACTR10, ACTR1A, ACTR1B, ACTR2, ACTR3, ACTR3B, ACTR3C, ACTR5, ACTR6, ACTR8, ACVR1, ACVR1B, ACVR1C, ACVR2A, ACVR2B, ACVR2B-AS1, ACVRL1, ACY1, ACY3, ACYP1, ACYP2,
AD000671.3, ADA, ADA2, ADAM10, ADAM11, ADAM15, ADAM17, ADAM22, ADAM28, ADAM29, ADAM33, ADAM5, ADAM9, ADAMTS1, ADAMTS10, ADAMTS13, ADAMTS14, ADAMTS16-DT, ADAMTS17, ADAMTS18, ADAMTS3, ADAMTS4, ADAMTS6, ADAMTS7P3, ADAMTS7P4,
ADAMTSL2, ADAMTSL3, ADAMTSL4, ADAMTSL5, ADAP1, ADAP2, ADAR, ADARB1, ADAT1, ADAT2, ADAT3, ADCK1, ADCK2, ADCK5, ADCY10, ADCY3, ADCY4, ADCY5, ADCY6-DT, ADCY7, ADCY9, ADCYAP1, ADD1, ADD2, ADD3,
ADD3-AS1, ADGB, ADGB-DT, ADGRA2, ADGRA3, ADGRA3P1, ADGRB2, ADGRB3, ADGRD2, ADGRE2, ADGRE3, ADGRE5, ADGRF1, ADGRF3, ADGRF5, ADGRG1, ADGRG3, ADGRG5, ADGRG6, ADGRG7, ADGRL1, ADGRL2, ADGRV1, ADH1B, ADH4,
ADH5, ADH6, ADHFE1, ADI1, ADIPOR1, ADIPOR2, ADIRF, ADISSP, ADK, ADM, ADNP, ADNP-AS1, ADNP2, ADO, ADORA1, ADORA2A, ADORA2B, ADPGK, ADPGK-AS1, ADPRH, ADPRHL1, ADPRM, ADPRS, ADRA1A, ADRA1B,
ADRA1D, ADRA2A, ADRA2B, ADRA2C, ADRB1, ADRB3, ADRM1, ADSL, ADSS1, ADSS2, ADTRP, AEBP1, AEBP2, AEN, AF111167.1, AF124730.1, AF127936.1, AF129075.2, AF129408.1, AF131215.2, AF131216.4, AF213884.3, AF230666.1, AF233439.2, AF241728.1,
AFAP1, AFAP1L1, AFDN, AFF1, AFF3, AFF4, AFF4-DT, AFG1L, AFG2A, AFG2B, AFG3L1P, AFG3L2, AFMID, AFP, AFTPH, AGA, AGAP1, AGAP1-IT1, AGAP2, AGAP2-AS1, AGAP3, AGBL2, AGBL3, AGBL4-AS1, AGBL5,
AGBL5-AS1, AGER, AGFG1, AGFG2, AGGF1P7, AGK, AGK-DT, AGL, AGMAT, AGO1, AGO2, AGO3, AGPAT1, AGPAT2, AGPAT3, AGPAT4, AGPAT5, AGPS, AGPS-DT, AGRN, AGTPBP1, AGTR1, AGTRAP, AGXT, AHCTF1,
AHCY, AHCYL1, AHCYL2, AHDC1, AHI1, AHI1-DT, AHNAK, AHRR, AHSA1, AHSA2P, AHSG, AIDA, AIF1, AIF1L, AIFM1, AIFM2, AIFM3, AIG1, AIM2, AIMP1, AIMP2, AIP, AIPL1, AIRIM, AJ003147.1,
AJ003147.2, AJ009632.1, AJ009632.2, AJUBA, AK1, AK2, AK3, AK4, AK5, AK6, AK7, AK8, AK9, AKAIN1, AKAP1, AKAP1-DT, AKAP10, AKAP11, AKAP12, AKAP13, AKAP17A, AKAP19, AKAP2, AKAP3, AKAP5,
AKAP6, AKAP7, AKAP8, AKAP8L, AKAP9, AKIP1, AKIRIN1, AKIRIN2, AKNA, AKNAD1, AKR1A1, AKR1B1, AKR1C1, AKR1C2, AKR1C3, AKR1C8, AKR1D1, AKR1E2, AKR7A2, AKT1, AKT1S1, AKT2, AKT3, AKTIP, AL008635.1,
AL008638.6, AL008718.2, AL008729.2, AL009181.1, AL020996.1, AL021393.1, AL021578.1, AL021878.2, AL022157.1, AL022313.2, AL022315.1, AL022323.2, AL022328.1, AL023284.4, AL023803.3, AL023806.1, AL023881.1, AL031123.2, AL031587.4, AL031600.2, AL031665.2, AL031666.3, AL031733.2, AL031848.1, AL031848.2,
AL033504.1, AL033528.2, AL034428.1, AL034548.1, AL035404.2, AL035420.3, AL035427.1, AL035701.1, AL049541.2, AL049597.2, AL049629.1, AL049646.1, AL049780.2, AL049796.1, AL049874.3, AL050320.1, AL050338.1, AL050403.2, AL078581.3, AL078587.1, AL080276.2, AL109614.1, AL109811.4, AL109933.1, AL109945.1,
AL110115.2, AL117332.1, AL117335.1, AL117378.2, AL117379.1, AL118522.1, AL118558.3, AL121578.3, AL121583.1, AL121759.2, AL121761.1, AL121782.1, AL121790.2, AL121906.1, AL121944.1, AL121970.1, AL121985.1, AL121988.1, AL122023.1, AL122034.1, AL132711.1, AL132801.1, AL132857.1, AL133163.2, AL133215.1,
AL133243.1, AL133260.2, AL133299.1, AL133304.3, AL133343.1, AL133346.1, AL133372.2, AL133396.2, AL133467.2, AL133481.1, AL133520.1, AL133551.1, AL135905.1, AL135910.1, AL135960.1, AL136115.1, AL136131.2, AL136131.3, AL136141.1, AL136172.1, AL136298.1, AL136301.1, AL136304.1, AL136309.4, AL136360.2,
AL136361.1, AL136376.1, AL137009.1, AL137060.3, AL137230.1, AL137798.1, AL137802.2, AL137856.1, AL138762.1, AL138831.2, AL138885.2, AL138895.1, AL138899.1, AL138966.2, AL138995.1, AL139035.1, AL139099.4, AL139120.1, AL139124.1, AL139230.1, AL139246.5, AL139286.2, AL139288.1, AL139383.1, AL139384.2,
AL139407.1, AL139412.1, AL139424.1, AL139807.1, AL157371.1, AL157373.2, AL157392.5, AL157400.3, AL157400.5, AL157813.1, AL157888.1, AL157904.1, AL157938.2, AL158055.1, AL158151.3, AL158151.4, AL158152.2, AL158211.3, AL158835.2, AL158847.1, AL159169.3, AL160006.1, AL160035.1, AL160290.1, AL160291.1,
AL160313.1, AL160408.2, AL160408.4, AL160411.1, AL161421.1, AL161638.2, AL161668.1, AL161669.1, AL161729.1, AL161756.1, AL161772.1, AL161785.2, AL161785.3, AL161896.1, AL161937.1, AL161938.1, AL162171.1, AL162231.2, AL162274.1, AL162311.3, AL162386.2, AL162391.1, AL162412.1, AL162591.2, AL162595.2,
AL162713.1, AL163953.1, AL352984.1, AL353581.1, AL353593.1, AL353622.2, AL353708.1, AL353708.3, AL353732.1, AL353747.2, AL353771.1, AL353801.3, AL353803.2, AL353803.4, AL353803.5, AL354707.1, AL354811.1, AL354824.1, AL354861.2, AL354861.3, AL354892.1, AL354892.2, AL354892.3, AL354919.1, AL354919.2,
AL355001.2, AL355075.3, AL355075.4, AL355112.1, AL355297.2, AL355297.3, AL355303.1, AL355310.1, AL355310.3, AL355376.1, AL355482.1, AL355483.2, AL355490.2, AL355581.1, AL355802.3, AL355803.1, AL355810.1, AL355870.1, AL356019.1, AL356108.1, AL356309.2, AL356310.1, AL356387.1, AL356441.1, AL356488.2,
AL356489.1, AL356652.1, AL356752.1, AL356753.1, AL356756.1, AL356859.1, AL357033.1, AL357033.3, AL357078.1, AL357127.1, AL357140.2, AL357314.1, AL357558.1, AL357673.2, AL357873.1, AL358072.1, AL358115.1, AL358472.3, AL358472.4, AL358473.1, AL358613.2, AL358790.1, AL358933.1, AL359091.4, AL359182.1,
AL359232.1, AL359258.2, AL359317.1, AL359397.1, AL359710.1, AL359711.2, AL359752.1, AL359878.1, AL359915.1, AL360012.1, AL360157.1, AL360181.1, AL360182.2, AL360268.1, AL360268.2, AL365181.4, AL365295.1, AL365356.4, AL365436.2, AL390066.1, AL390195.1, AL390294.1, AL390719.2, AL390816.2, AL390961.1,
AL391069.3, AL391261.2, AL391262.1, AL391834.1, AL392046.1, AL392089.1, AL392172.1, AL442067.1, AL442128.2, AL445248.1, AL445490.1, AL445531.1, AL445645.1, AL445685.1, AL449266.1, AL450267.1, AL450344.3, AL450468.2, AL450469.1, AL450992.1, AL451007.2, AL451067.1, AL451085.1, AL451127.1, AL499627.1,
AL512274.1, AL512288.1, AL512408.1, AL512598.1, AL512604.3, AL513122.2, AL513165.1, AL513211.1, AL513314.1, AL513320.1, AL513324.1, AL583722.1, AL583722.2, AL583722.3, AL583810.3, AL583852.1, AL583856.2, AL589765.2, AL589923.1, AL590133.1, AL590705.1, AL590714.1, AL590787.1, AL590867.1, AL591222.1,
AL591845.1, AL592071.1, AL592166.1, AL592494.2, AL596087.3, AL596094.1, AL603840.1, AL606970.1, AL627171.1, AL645608.1, AL645608.2, AL645608.4, AL645608.8, AL645924.1, AL645939.4, AL645941.1, AL662797.1, AL662844.4, AL672277.1, AL683813.1, AL691403.2, AL691432.2, AL731577.2, AL732292.2, AL772202.1,
AL807740.1, AL807752.2, AL807757.2, AL928654.2, ALAD, ALAS1, ALB, ALCAM, ALDH16A1, ALDH18A1, ALDH1A1, ALDH1A2, ALDH1A3-AS1, ALDH1L1, ALDH1L1-AS2, ALDH2, ALDH3A1, ALDH3A2, ALDH3B1, ALDH3B2, ALDH4A1, ALDH5A1, ALDH6A1, ALDH7A1, ALDH8A1,
ALDH9A1, ALDOA, ALDOC, ALG1, ALG10, ALG10B, ALG11, ALG13, ALG14, ALG1L9P, ALG2, ALG3, ALG5, ALG6, ALG8, ALG9, ALKAL2, ALKBH1, ALKBH2, ALKBH3, ALKBH3-AS1, ALKBH4, ALKBH5, ALKBH6, ALKBH7,
ALKBH8, ALLC, ALMS1, ALOX12B, ALOX12P2, ALOX15, ALOX5, ALOXE3, ALPI, ALPK1, ALPK2, ALPL, ALS2, ALX4, ALYREF, AMBP, AMBRA1, AMD1, AMDHD1, AMDHD2, AMFR, AMH, AMIGO1, AMIGO2, AMMECR1,
AMMECR1L, AMN, AMN1, AMN1-AS1, AMOTL1, AMOTL2, AMPD2, AMPD3, AMT, AMZ2, AMZ2P1, ANAPC1, ANAPC10, ANAPC11, ANAPC13, ANAPC15, ANAPC16, ANAPC2, ANAPC4, ANAPC5, ANAPC7, ANG, ANGEL1, ANGEL2, ANGPTL1,
ANGPTL4, ANGPTL6, ANGPTL7, ANGPTL8, ANK1, ANK2, ANK3, ANKAR, ANKDD1A, ANKDD1B, ANKEF1, ANKFN1, ANKFY1, ANKH, ANKHD1, ANKHD1-DT, ANKHD1-EIF4EBP3, ANKIB1, ANKLE1, ANKLE2, ANKMY1, ANKMY2, ANKRA2, ANKRD1, ANKRD10,
ANKRD11, ANKRD11-AS2, ANKRD12, ANKRD13A, ANKRD13B, ANKRD13C, ANKRD13C-DT, ANKRD13D, ANKRD16, ANKRD17, ANKRD17-DT, ANKRD18B, ANKRD19P, ANKRD2, ANKRD20A11P, ANKRD20A3P, ANKRD20A5P, ANKRD20A8P, ANKRD23, ANKRD24, ANKRD27, ANKRD28, ANKRD31, ANKRD33, ANKRD33B,
ANKRD34A, ANKRD34C-AS1, ANKRD35, ANKRD36, ANKRD36B, ANKRD36C, ANKRD37, ANKRD39, ANKRD40, ANKRD40CL, ANKRD42, ANKRD42-DT, ANKRD44, ANKRD46, ANKRD50, ANKRD52, ANKRD53, ANKRD54, ANKRD55, ANKRD55-AS1, ANKRD6, ANKRD62, ANKRD63, ANKRD65, ANKRD7,
ANKRD9, ANKS1A, ANKS1B, ANKS3, ANKS4B, ANKS6, ANKUB1, ANKZF1, ANLN, ANO10, ANO3, ANO4, ANO6, ANO7, ANO8, ANO9, ANP32A, ANP32B, ANP32E, ANPEP, ANTKMT, ANTXR1, ANTXR2, ANXA11, ANXA2,
ANXA2R, ANXA2R-AS1, ANXA3, ANXA4, ANXA5, ANXA6, ANXA9, AOAH, AOC1, AOC3, AOC4P, AOPEP, AOX1, AP000255.1, AP000317.1, AP000347.2, AP000350.5, AP000355.1, AP000424.2, AP000547.3, AP000553.2, AP000640.1, AP000692.2, AP000722.1, AP000757.2,
AP000769.2, AP000777.2, AP000781.1, AP000842.1, AP000879.2, AP000892.1, AP000894.4, AP000911.1, AP000936.1, AP000941.1, AP000944.1, AP001005.3, AP001025.1, AP001062.2, AP001107.2, AP001107.3, AP001107.5, AP001160.2, AP001160.3, AP001172.2, AP001178.1, AP001180.4, AP001267.1, AP001267.2, AP001267.4,
AP001269.4, AP001363.2, AP001412.1, AP001432.1, AP001437.1, AP001453.1, AP001496.2, AP001619.1, AP001625.2, AP001628.1, AP001781.1, AP001922.6, AP001972.4, AP002358.1, AP002433.1, AP002478.2, AP002761.2, AP002770.1, AP002807.1, AP003031.1, AP003059.1, AP003059.2, AP003064.1, AP003068.1, AP003115.1,
AP003119.1, AP003119.3, AP003128.1, AP003168.2, AP003306.1, AP003306.2, AP003385.3, AP003392.4, AP003396.3, AP003419.3, AP003501.1, AP003680.1, AP004609.1, AP004609.3, AP005120.1, AP005137.2, AP005264.1, AP005264.4, AP005273.1, AP005329.3, AP005432.2, AP006287.2, AP006621.1, AP006623.1, AP1AR,
AP1B1, AP1G1, AP1G2, AP1G2-AS1, AP1M1, AP1M2, AP1S1, AP1S2, AP1S3, AP2A1, AP2A2, AP2B1, AP2M1, AP2S1, AP3B1, AP3B2, AP3D1, AP3M1, AP3M2, AP3S1, AP3S2, AP4B1, AP4B1-AS1, AP4E1, AP4M1,
AP4S1, AP5B1, AP5M1, AP5S1, AP5Z1, APAF1, APBA1, APBA2, APBA3, APBB1, APBB2, APBB3, APC, APC2, APCDD1, APEH, APEX2, APH1A, APH1B, API5, APIP, APLF, APLNR, APLP1, APLP2,
APMAP, APOA2, APOA4, APOA5, APOB, APOBEC1, APOBEC3B, APOBEC3C, APOBEC3D, APOBEC3F, APOBEC3G, APOBEC3H, APOC1, APOC1P1, APOC2, APOC3, APOD, APOE, APOH, APOL1, APOL2, APOL3, APOL4, APOL6, APOLD1,
APOLTP, APOM, APOO, APOOL, APP, APP-DT, APPBP2, APPL1, APPL2, APRG1, APRT, APTR, APTX, AQP10, AQP11, AQP2, AQP3, AQP5, AQP5-AS1, AQP6, AQP7, AQP8, AQR, ARAF, ARAP1,
ARAP2, ARAP2-AS1, ARAP3, ARB2A, ARC, ARF1, ARF3, ARF4, ARF5, ARF6, ARFGAP1, ARFGAP2, ARFGAP3, ARFGEF1, ARFGEF1-DT, ARFGEF2, ARFIP1, ARFIP2, ARFRP1, ARG2, ARGLU1, ARHGAP1, ARHGAP11A, ARHGAP11B-DT, ARHGAP12,
ARHGAP15, ARHGAP17, ARHGAP18, ARHGAP19, ARHGAP19-SLIT1, ARHGAP21, ARHGAP22, ARHGAP23, ARHGAP24, ARHGAP26, ARHGAP27, ARHGAP28, ARHGAP29-AS1, ARHGAP31-AS1, ARHGAP32, ARHGAP33, ARHGAP4, ARHGAP40, ARHGAP42, ARHGAP42-AS1, ARHGAP44, ARHGAP45, ARHGAP5, ARHGAP9, ARHGDIA,
ARHGDIB, ARHGEF1, ARHGEF10, ARHGEF10L, ARHGEF11, ARHGEF12, ARHGEF15, ARHGEF16, ARHGEF17, ARHGEF18, ARHGEF19, ARHGEF2, ARHGEF2-AS1, ARHGEF2-AS2, ARHGEF25, ARHGEF26, ARHGEF26-AS1, ARHGEF28, ARHGEF3, ARHGEF37, ARHGEF38, ARHGEF39, ARHGEF4, ARHGEF6, ARHGEF7,
ARHGEF7-AS2, ARHGEF9, ARID1A, ARID1B, ARID2, ARID3A, ARID3B, ARID4A, ARID4B, ARID5A, ARID5B, ARIH1, ARIH2, ARIH2OS, ARK2N, ARL1, ARL10, ARL11, ARL13B, ARL14EP, ARL14EPL, ARL15, ARL16, ARL2, ARL2-SNX15,
ARL2BP, ARL3, ARL4A, ARL4C, ARL4D, ARL5A, ARL5B, ARL6, ARL6IP1, ARL6IP4, ARL6IP5, ARL6IP6, ARL8A, ARL8B, ARMC1, ARMC12, ARMC2, ARMC3, ARMC5, ARMC6, ARMC7, ARMC8, ARMC9, ARMCX5, ARMCX5-GPRASP2,
ARMH1, ARMH3, ARMH4, ARNT2, ARNT2-DT, ARPC1A, ARPC1B, ARPC2, ARPC3, ARPC4, ARPC4-TTLL3, ARPC5, ARPC5L, ARPP19, ARPP21, ARRB1, ARRB2, ARRDC1, ARRDC2, ARRDC3, ARRDC3-AS1, ARRDC4, ARRDC5, ARSA, ARSB,
ARSD, ARSG, ARSJ, ARSK, ARSL, ART4, ART5, ARTN, ARV1, ARVCF, AS3MT, ASAH1, ASAH2B, ASAP1, ASAP2, ASAP3, ASB1, ASB10, ASB13, ASB15-AS1, ASB16-AS1, ASB2, ASB4, ASB5, ASB6,
ASB7, ASB8, ASCC1, ASCC2, ASCC3, ASF1A, ASGR1, ASGR2, ASH1L, ASH2L, ASIC1, ASIC3, ASL, ASNS, ASNSD1, ASPDH, ASPH, ASPHD1, ASPNAT, ASPSCR1, ASRGL1, ASS1, ASS1P10, ASTE1, ASTILCS,
ASTL, ASTN2, ASTN2-AS1, ASXL1, ASXL2, ASXL3, ATAD1, ATAD2, ATAD2B, ATAD3A, ATAD3B, ATAD3C, ATAD5, ATAT1, ATCAY, ATE1, ATF1, ATF2, ATF3, ATF4, ATF5, ATF6, ATF6-DT, ATF6B, ATF7
